Phenotype: budding index: decreased (Calcofluor White)
Species: Saccharomyces cerevisiae S288C
Database: Saccharomyces Genome Database phenotype annotations
Parent terms: is a budding index: decreased

Genes whose perturbation gives this phenotype (1):
- SRL3 (DNA-binding protein SRL3): activation, classical genetics, α-factor block release, delayed budding in the nonphosphorylatable stabilized mutant compared to wt in synchronized cells tr PMID:39819572
